# lactose catabolic process

Organism: Sus scrofa
Source: Gene Ontology annotations
Aspect: biological process
Evidence codes: IBA biological aspect of ancestor

The chemical reactions and pathways resulting in the breakdown of lactose, the disaccharide galactopyranosyl-glucose.

Genes annotated directly (2):
- LOC100625807 (lactase/phlorizin hydrolase): involved in, IBA
- LOC100625897 (lactase/phlorizin hydrolase): involved in, IBA

Identifier: GO:0005990
Synonyms: lactose breakdown; lactose catabolism; lactose degradation
Parent terms: is a lactose metabolic process; is a disaccharide catabolic process
